Organism: Homo sapiens
Source: miEAA, miRWalk GO mature

microRNAs (46):
hsa-let-7a-5p hsa-let-7b-5p hsa-miR-1-3p hsa-miR-100-5p hsa-miR-10a-5p hsa-miR-1226-3p hsa-miR-124-3p hsa-miR-132-3p hsa-miR-141-3p hsa-miR-146a-5p hsa-miR-152-3p hsa-miR-155-5p hsa-miR-16-5p hsa-miR-17-5p hsa-miR-18a-3p hsa-miR-192-5p hsa-miR-193b-3p hsa-miR-194-5p hsa-miR-19a-3p hsa-miR-200a-3p hsa-miR-200b-3p hsa-miR-200c-3p hsa-miR-204-5p hsa-miR-21-5p hsa-miR-215-5p
hsa-miR-26a-2-3p hsa-miR-26a-5p hsa-miR-26b-5p hsa-miR-302d-3p hsa-miR-30b-5p hsa-miR-320a-3p hsa-miR-335-5p hsa-miR-34a-5p hsa-miR-372-3p hsa-miR-378a-3p hsa-miR-429 hsa-miR-433-3p hsa-miR-484 hsa-miR-7-5p hsa-miR-877-3p hsa-miR-9-5p hsa-miR-92a-3p hsa-miR-92b-3p hsa-miR-93-5p hsa-miR-98-5p hsa-miR-99a-5p

microRNA set: GO0005154 epidermal growth factor receptor binding
